muscle cell cellular homeostasis (GO:0046716)
Mus musculus, miEAA, GO Annotations mature

microRNAs (1):
- mmu-miR-155-5p
